# medium-chain fatty acid-CoA ligase activity

Organism: Macaca mulatta
Source: Gene Ontology annotations
Aspect: molecular function
Evidence codes: IBA biological aspect of ancestor; IEA electronic annotation

Catalysis of the reaction: a medium-chain fatty acid + ATP + CoA = a medium-chain fatty acyl-CoA + AMP + diphosphate. A medium-chain fatty acid has an aliphatic tail containing 6 to 12 carbons.

Genes annotated directly (2):
- ACSM3 (acyl-CoA synthetase medium chain family member 3): enables, IEA; IBA
- ACSF2 (acyl-CoA synthetase family member 2): enables, IEA; IBA

Genes annotated directly: enables, IEA (4):
ACSM1, ACSM4, ACSM5, LOC696244

Identifier: GO:0031956
Synonyms: medium-chain fatty-acid-CoA ligase activity; medium-chain-fatty-acid-CoA ligase activity
Parent terms: is a fatty acid-CoA ligase activity
Child terms with annotated genes: decanoate-CoA ligase activity (3)
